Transcription factor: ZNF837 (zinc finger protein 837)
Species: Homo sapiens
Database: ChEA3 tissue library, heart
Content: genes co-expressed with the factor in samples of this tissue

Co-expressed genes (300):
PRR7 FBXW9 PFKL FAAP100 P3H4 SLC26A11 PGAM1 SARDH ZNF497 PNMA8B SLC25A1 PLD3 BBLN INTS5 SCARF2 SEPTIN9 NAGS LLGL1 RAVER1 TRPC4AP DEAF1 UNC5B PIGQ IFT140 NT5C3B
TMEM132A AP2A1 ATP13A1 MAGED2 DHRS13 C1orf159 APBA2 CCDC102A YDJC SNX32 PRXL2B HPS6 PIK3R2 TBCC AKR7A2 PYCR3 EIF4EBP1 LRRC41 B3GALT6 MVB12A PCNX3 ADAT3 NCS1 CUL7 KIF7
DBN1 TMEM9 SIGMAR1 NRSN2 SPATC1L ABCA7 PRDX4 TTLL12 ATAD3A XXYLT1 CYBA CCDC24 PGLS BRAT1 RAB34 TRAF7 INTS1 SPATA2L XYLT2 PEMT MEIS3 HMG20B SLC38A10 DGKQ SLC16A3
RHBDD3 CCDC78 ANXA6 PIERCE1 SERPINH1 MAGED1 NAT14 ZNF512B TLE6 RUSF1 LMAN2 PRMT6 FAM32A DDB1 GJD3 FZD9 FRMD8 SLC66A1 ACY1 SLC52A2 MOGS ARHGAP39 ADCK5 MAP1S FKBP8
PTDSS2 CTDP1 KIFC2 PPIB RPUSD1 SEC13 TPGS1 DACT1 EXOC7 RASSF7 COPE PYCR1 ID3 MAGED4B VARS1 C9orf50 CLBA1 FASN RFNG SREBF2 PCSK4 FAM171A2 DDR1 TBC1D16 COL13A1
PLIN3 AC018755.16 CD276 PCED1A MIF PFN1 LRRC14 AKAP17A CFAP119 EHMT2 SLC26A1 TADA3 TYSND1 GLTPD2 CFL1 ZSCAN1 PGAP6 FAM53A NISCH IRX2-DT C1QTNF4 PPP6R1 FKBP10 KATNB1 SCRIB
TPI1 BOK CCDC71 COX6A1 MAPK7 MEIS3P1 SND1 FBXO46 ADAMTS13 TSSK6 ALDH16A1 B3GNT9 DDX49 HSD11B1L CYTH2 CTXN1 LMF2 FSCN1 WNT5B COL18A1 SLC45A3 TAF6L FSCN2 AMH DKKL1
ENO1 GATA5 EPHB3 DOLK SCAMP4 RPN1 RIC8A ERCC2 PPP4C DDX41 ITM2C ADGRB2 UBA1 VPS16 RNPEP RBM15B RNF113A ZBTB22 ATP13A2 FGD1 RHBDD2 ZNF425 PLXNA1 TBX2 LRRC75B
FNDC10 MAGEF1 ZDHHC12 ARMCX2 TOMM34 NAGLU SDC3 SURF4 GPR108 SLC75A1 MORF4L2 WDR6 TEX22 MAN2B1 CORO7-PAM16 RP11-544M22.13 CBX8 VKORC1 WDR46 CITED2 NACC1 BAIAP2L2 PJA1 PKM USP22
PTK7 GGN SUPT5H ABHD12 PLXNB2 DDOST MMP15 TIGD5 LRRC56 RAB40C XKR8 LZTR1 B4GALT2 TBC1D9B SLC25A22 STRN4 NECTIN2 CPS1 CPLANE2 FNDC4 PCDHB8 TRMT2A GAK FBXL12 NKPD1
AHNAK2 PTPRS OTUB2 MIR1915HG LRRN4 OXLD1 PANX2 SLC4A2 EVA1B ERBB2 SBF1 IRF2BP1 TMEM198 CDK5 SLC33A2 TMEM115 TM9SF1 VAT1 WDR18 CYP2D7 TM6SF2 NT5C ICAM4 RIMS3 ARHGAP45
MEGF8 WHRN SMO ZSWIM4 ARL16 PFKP SQLE B3GAT3 DHX30 ATXN7L3 C17orf100 PHF23 LRRC24 EDEM2 RP11-262H14.5 TRAPPC6A ABL1 MPRIPP1 CHPF ZNF324 ARFIP2 RETREG2 PGK1 SPHK2 SH3GLB2
